1 iModulon
Methylotuvimicrobium buryatense 5GB1, iModulonDB, dataset modulome

Category: Uncharacterized
Method: independent component analysis of an RNA expression compendium
Expression variance explained: 0.70%

Member genes:
- EQU24_RS00625
- EQU24_RS00645
- ltrA (EQU24_RS03550): group II intron reverse transcriptase/maturase [Replication, recombination and repair]
- EQU24_RS05645
- EQU24_RS05725: hypothetical protein
- EQU24_RS08845: type II toxin-antitoxin system HicB family antitoxin [Function unknown]
- EQU24_RS09050: IS66 family transposase [Replication, recombination and repair]
- ltrA (EQU24_RS09300): group II intron reverse transcriptase/maturase [Replication, recombination and repair]
- EQU24_RS09560: hypothetical protein
- EQU24_RS09835
- EQU24_RS10945: membrane protein [Signal transduction mechanisms]
- EQU24_RS12090: hypothetical protein
- EQU24_RS12825: type II toxin-antitoxin system HicB family antitoxin [Function unknown]
- EQU24_RS13885: (2Fe-2S)-binding protein [Inorganic ion transport and metabolism]
- EQU24_RS15095
- EQU24_RS15570: hypothetical protein
- nifT (EQU24_RS17080): putative nitrogen fixation protein NifT [Secondary metabolites biosynthesis, transport, and catabolism]
- EQU24_RS18555
- EQU24_RS19665: hypothetical protein
- EQU24_RS19925: hypothetical protein
- EQU24_RS20040: TIGR03790 family protein [Function unknown]
- EQU24_RS20615: DUF4338 domain-containing protein [Replication, recombination and repair]
- EQU24_RS20700: hypothetical protein
